Transcription factor: Zfp42 (zinc finger protein 42)
Species: Mus musculus
Database: TFLink, small- and large-scale evidence

Targets (1):
- Mtco1
